Organism: Homo sapiens
Source: miEAA, miRWalk GO mature

microRNAs (9):
hsa-miR-192-5p hsa-miR-1-3p hsa-miR-103a-3p hsa-miR-19b-3p hsa-miR-16-5p hsa-miR-340-5p hsa-miR-335-5p hsa-miR-7-5p hsa-miR-18a-5p

microRNA set: GO0061028 establishment of endothelial barrier
